Organism: Caenorhabditis elegans
Source: Alliance of Genome Resources disease annotations
Evidence codes: IEA electronic annotation

Associated genes (1):
- row-1 (C2H2-type domain-containing protein): implicated via orthology, IEA based on POGZ (Hsa)

Disease: White-Sutton syndrome
An autosomal dominant intellectual developmental disorder that has material basis in an autosomal dominant mutation of the POGZ gene on chromosome 1q21.3.
Identifier: DOID:0070067
Synonyms: autosomal dominant mental retardation 37; intellectual disability-microcephaly-strabismus-behavioral abnormalities syndrome; MRD37; POGZ-RELATED CONDITION; POGZ-related disorders; WHSUS
Parent terms: is a autosomal dominant intellectual developmental disorder; is a syndrome; is a Craniofacial Abnormalities
